Organism: Homo sapiens
Source: Harmonizome dataset DisGeNET Gene-Disease Associations
Set type: disease
Association: gene-disease associations curated from genetic association studies
Measurement: genetic association by data aggregation from genome-wide association and other genetic association studies

Genes (56):
- ACTB (actin beta)
- AHRR (aryl hydrocarbon receptor repressor)
- AHSA1 (activator of HSP90 ATPase activity 1)
- AIMP2 (aminoacyl tRNA synthetase complex interacting multifunctional protein 2)
- AKT1 (AKT serine/threonine kinase 1)
- APAF1 (apoptotic peptidase activating factor 1)
- ATF2 (activating transcription factor 2)
- BCL2 (BCL2 apoptosis regulator)
- BCL6 (BCL6 transcription repressor)
- BCOR (BCL6 corepressor)
- CCND1 (cyclin D1)
- CD34 (CD34 molecule)
- CD38 (CD38 molecule)
- CD99 (CD99 molecule (Xg blood group))
- CDKN2A (cyclin dependent kinase inhibitor 2A)
- CIC (capicua transcriptional repressor)
- CRK (CRK proto-oncogene, adaptor protein)
- CSF1 (colony stimulating factor 1)
- CTNNB1 (catenin beta 1)
- DSTYK (dual serine/threonine and tyrosine protein kinase)
- EGR1 (early growth response 1)
- ETV4 (ETS variant transcription factor 4)
- EWSR1 (EWS RNA binding protein 1)
- FGFR1 (fibroblast growth factor receptor 1)
- FOXO1 (forkhead box O1)
- GRAP2 (GRB2 related adaptor protein 2)
- GRIA2 (glutamate ionotropic receptor AMPA type subunit 2)
- IGF2 (insulin like growth factor 2)
- KIT (KIT proto-oncogene, receptor tyrosine kinase)
- MAPK1 (mitogen-activated protein kinase 1)
- MAPK14 (mitogen-activated protein kinase 14)
- MAPK3 (mitogen-activated protein kinase 3)
- MET (MET proto-oncogene, receptor tyrosine kinase)
- MIB1 (MIB E3 ubiquitin protein ligase 1)
- MKI67 (marker of proliferation Ki-67)
- NAB2 (NGFI-A binding protein 2)
- NCOA2 (nuclear receptor coactivator 2)
- NF1 (neurofibromin 1)
- NTRK3 (neurotrophic receptor tyrosine kinase 3)
- PAX8 (paired box 8)
- PCSK4 (proprotein convertase subtilisin/kexin type 4)
- PDGFRA (platelet derived growth factor receptor alpha)
- POLDIP2 (DNA polymerase delta interacting protein 2)
- PTEN (phosphatase and tensin homolog)
- RELA (RELA proto-oncogene, NF-kB subunit)
- RNF19A (ring finger protein 19A, RBR E3 ubiquitin protein ligase)
- ROS1 (ROS proto-oncogene 1, receptor tyrosine kinase)
- S100A1 (S100 calcium binding protein A1)
- S100B (S100 calcium binding protein B)
- SATB2 (SATB homeobox 2)
- SMARCA1 (SNF2 related chromatin remodeling ATPase 1)
- STAT6 (signal transducer and activator of transcription 6)
- TERT (telomerase reverse transcriptase)
- TP53 (tumor protein p53)
- UBE2D1 (ubiquitin conjugating enzyme E2 D1)
- VIM (vimentin)

Set: Solitary Fibrous Tumor
Link: https://www.disgenet.org/browser/0/1/0/C1266119
